# apolipoprotein A-I-mediated signaling pathway

Organism: Gallus gallus
Source: Gene Ontology annotations
Aspect: biological process
Evidence codes: IEA electronic annotation

The series of molecular signals initiated by apolipoprotein A-I binding to its receptor on the surface of a target cell, and ending with the regulation of a downstream cellular process, e.g. transcription.

Genes annotated directly: involved in, IEA (4):
ITGAV, ABCA1, ABCA7, ITGB3

Identifier: GO:0038027
Synonyms: apolipoprotein A-I-mediated signalling pathway
Parent terms: is a cell surface receptor signaling pathway
